# Elevated expression in Neutrophils (cell type) (part 2 of 3)

Organism: Homo sapiens
Source: Human Protein Atlas

Genes, continued:
- GNAT2: (cell type enhanced, 19.1 nCPM)
- GNB1 (G protein subunit beta 1): (cell type enhanced, 1581.2 nCPM)
- GNB2: (cell type enhanced, 574.2 nCPM)
- GNG10: (cell type enhanced, 5.3 nCPM)
- GNG2: (cell type enhanced, 2004.4 nCPM)
- GNS: (cell type enhanced, 406.7 nCPM)
- GOLGA7: (cell type enhanced, 295.8 nCPM)
- GPAT3: (cell type enhanced, 315.1 nCPM)
- GPAT4: (cell type enhanced, 249.7 nCPM)
- GPBP1 (GC-rich promoter binding protein 1): (cell type enhanced, 956.0 nCPM)
- GPCPD1: (cell type enhanced, 1542.2 nCPM)
- GPR132: (cell type enhanced, 346.3 nCPM)
- GPR141: (cell type enhanced, 10.0 nCPM)
- GPR155 (G protein-coupled receptor 155): (cell type enhanced, 201.9 nCPM)
- GPR160: (cell type enhanced, 407.0 nCPM)
- GPR27: (cell type enriched, 122.5 nCPM)
- GPR42: (cell type enhanced, 2.5 nCPM)
- GPR65: (cell type enhanced, 241.0 nCPM)
- GPR84: (group enriched, 70.6 nCPM)
- GPSM3 (G protein signaling modulator 3): (cell type enhanced, 16.5 nCPM)
- GRAMD1A: (cell type enriched, 679.5 nCPM)
- GRB10: (cell type enhanced, 1211.8 nCPM)
- GRB2: (cell type enhanced, 2323.7 nCPM)
- GRINA: (cell type enhanced, 397.2 nCPM)
- GRK2 (G protein-coupled receptor kinase 2): (cell type enhanced, 262.3 nCPM)
- GRK6: (cell type enhanced, 164.2 nCPM)
- GSK3B (glycogen synthase kinase 3 beta): (cell type enhanced, 760.9 nCPM)
- GTPBP1: (cell type enriched, 719.6 nCPM)
- GYG1: (cell type enhanced, 608.9 nCPM)
- GZF1: (cell type enhanced, 39.1 nCPM)
- H2BC4: (cell type enhanced, 116.2 nCPM)
- H3-3A: (cell type enhanced, 835.2 nCPM)
- HACD4: (cell type enhanced, 139.3 nCPM)
- HAL: (group enriched, 340.5 nCPM)
- HAPSTR1: (cell type enhanced, 369.7 nCPM)
- HCAR3: (cell type enhanced, 145.6 nCPM)
- HCK: (cell type enhanced, 2704.5 nCPM)
- HCLS1: (cell type enhanced, 1495.5 nCPM)
- HDAC4: (cell type enhanced, 672.5 nCPM)
- HECA (HECA ribonucleoprotein granule regulator): (cell type enhanced, 984.5 nCPM)
- HELB: (cell type enhanced, 291.4 nCPM)
- HELZ2: (cell type enhanced, 58.2 nCPM)
- HERC4: (cell type enhanced, 727.7 nCPM)
- HERPUD2: (cell type enhanced, 228.0 nCPM)
- HHEX (hematopoietically expressed homeobox): (cell type enhanced, 50.0 nCPM)
- HIF1A: (cell type enhanced, 1937.7 nCPM)
- HIPK1: (cell type enhanced, 470.5 nCPM)
- HIPK3: (cell type enhanced, 1249.2 nCPM)
- HIVEP1 (HIVEP zinc finger 1): (cell type enhanced, 713.8 nCPM)
- HK2: (cell type enhanced, 163.4 nCPM)
- HK3: (cell type enhanced, 120.4 nCPM)
- HLA-A: (cell type enhanced, 349.5 nCPM)
- HLA-B: (cell type enhanced, 267.1 nCPM)
- HLA-C: (cell type enhanced, 236.1 nCPM)
- HLA-E: (cell type enhanced, 206.6 nCPM)
- HLX: (cell type enhanced, 68.9 nCPM)
- HMGB2 (high mobility group box 2): (cell type enhanced, 1240.9 nCPM)
- HNRNPC: (cell type enhanced, 1730.4 nCPM)
- HNRNPH2: (cell type enhanced, 202.2 nCPM)
- HPCAL1: (cell type enhanced, 665.5 nCPM)
- HPGD: (cell type enhanced, 640.0 nCPM)
- HPSE: (cell type enhanced, 150.3 nCPM)
- HRH2: (cell type enhanced, 601.2 nCPM)
- HROB: (cell type enhanced, 12.0 nCPM)
- HS3ST3B1: (cell type enhanced, 331.2 nCPM)
- HSD17B11: (cell type enhanced, 173.7 nCPM)
- HSDL2: (cell type enhanced, 470.0 nCPM)
- HSH2D: (cell type enhanced, 71.5 nCPM)
- HSPBAP1: (cell type enhanced, 343.5 nCPM)
- HYCC2: (cell type enhanced, 1348.6 nCPM)
- ICAM1: (cell type enhanced, 1484.9 nCPM)
- ICAM3: (cell type enhanced, 596.1 nCPM)
- ICAM4: (cell type enhanced, 33.4 nCPM)
- IDI1: (cell type enhanced, 458.0 nCPM)
- IER2: (cell type enhanced, 2177.2 nCPM)
- IER3: (cell type enhanced, 133.2 nCPM)
- IFI16: (cell type enhanced, 683.1 nCPM)
- IFIH1: (cell type enhanced, 129.2 nCPM)
- IFITM1: (cell type enhanced, 238.3 nCPM)
- IFITM2: (cell type enriched, 3450.7 nCPM)
- IFNAR1: (cell type enhanced, 432.2 nCPM)
- IFNAR2-IL10RB: (cell type enhanced, 3.4 nCPM)
- IFNGR1: (cell type enhanced, 1082.7 nCPM)
- IFNGR2: (cell type enhanced, 216.8 nCPM)
- IFRD1: (cell type enhanced, 51.0 nCPM)
- IGF1R: (cell type enhanced, 2488.0 nCPM)
- IGF2R: (cell type enriched, 1973.7 nCPM)
- IGSF6: (cell type enhanced, 371.6 nCPM)
- IKBIP: (cell type enhanced, 165.6 nCPM)
- IKBKG: (cell type enhanced, 11.4 nCPM)
- IKZF1: (cell type enhanced, 694.8 nCPM)
- IL10RA: (cell type enhanced, 206.8 nCPM)
- IL10RB: (cell type enhanced, 71.5 nCPM)
- IL12RB1: (cell type enhanced, 23.8 nCPM)
- IL13RA1: (cell type enhanced, 443.5 nCPM)
- IL16: (cell type enhanced, 109.3 nCPM)
- IL17RA: (cell type enhanced, 1156.9 nCPM)
- IL18R1: (group enriched, 3312.5 nCPM)
- IL18RAP: (group enriched, 912.1 nCPM)
- IL1A: (cell type enhanced, 76.3 nCPM)
- IL1B (interleukin 1 beta): (cell type enhanced, 2506.4 nCPM)
- IL1R1: (cell type enriched, 5197.1 nCPM)
- IL1R2: (cell type enriched, 17940.8 nCPM)
- IL1RAP: (cell type enhanced, 1802.6 nCPM)
- IL22RA2: (cell type enhanced, 1.8 nCPM)
- IL27: (group enriched, 12.1 nCPM)
- IL2RG: (cell type enhanced, 7.4 nCPM)
- IL36R: (cell type enhanced, 39.5 nCPM)
- IL4R: (cell type enhanced, 757.8 nCPM)
- IL6R: (cell type enhanced, 773.0 nCPM)
- IMPDH1: (cell type enhanced, 146.0 nCPM)
- INHBB: (cell type enhanced, 33.4 nCPM)
- INKA2: (cell type enhanced, 163.3 nCPM)
- INPP4A: (cell type enhanced, 340.1 nCPM)
- INPP5A: (cell type enriched, 814.4 nCPM)
- IP6K1: (cell type enhanced, 421.1 nCPM)
- IPMK: (cell type enriched, 916.0 nCPM)
- IQGAP1: (cell type enhanced, 3203.3 nCPM)
- IQGAP2: (cell type enhanced, 1152.9 nCPM)
- IQSEC1: (cell type enhanced, 1218.1 nCPM)
- IRAK2: (cell type enhanced, 783.1 nCPM)
- IRAK3: (cell type enhanced, 9249.9 nCPM)
- IRAK4: (cell type enhanced, 173.6 nCPM)
- IRF1: (cell type enhanced, 755.6 nCPM)
- IRF2: (cell type enhanced, 377.5 nCPM)
- IRF2BPL: (cell type enhanced, 172.0 nCPM)
- IRS2: (cell type enhanced, 2931.5 nCPM)
- ISG20: (cell type enhanced, 262.2 nCPM)
- IST1: (cell type enhanced, 338.8 nCPM)
- ISY1-RAB43: (cell type enhanced, 4.2 nCPM)
- ITGA5: (cell type enhanced, 104.0 nCPM)
- ITGAD: (cell type enhanced, 46.2 nCPM)
- ITGAL: (cell type enhanced, 310.8 nCPM)
- ITGAM: (cell type enhanced, 730.8 nCPM)
- ITGAX: (cell type enhanced, 1628.0 nCPM)
- ITGB2: (cell type enhanced, 726.1 nCPM)
- ITM2B: (cell type enhanced, 4596.9 nCPM)
- ITPRIP: (cell type enhanced, 801.9 nCPM)
- ITSN2: (cell type enhanced, 746.7 nCPM)
- IVNS1ABP: (cell type enhanced, 3315.1 nCPM)
- JAK1: (cell type enhanced, 1354.2 nCPM)
- JAK2: (cell type enhanced, 666.3 nCPM)
- JAK3: (cell type enhanced, 437.0 nCPM)
- JAML: (cell type enhanced, 649.0 nCPM)
- JARID2: (cell type enhanced, 1191.5 nCPM)
- JDP2: (cell type enhanced, 272.3 nCPM)
- JMJD1C: (cell type enhanced, 2309.3 nCPM)
- JMJD6: (cell type enhanced, 294.8 nCPM)
- JOSD1: (cell type enhanced, 402.0 nCPM)
- JUNB: (cell type enhanced, 3351.6 nCPM)
- KAT6A: (cell type enhanced, 1366.8 nCPM)
- KAT8: (cell type enhanced, 135.6 nCPM)
- KATNBL1: (cell type enhanced, 1075.4 nCPM)
- KBTBD2: (cell type enhanced, 220.7 nCPM)
- KBTBD6: (cell type enhanced, 29.9 nCPM)
- KBTBD7: (cell type enhanced, 133.3 nCPM)
- KCMF1: (cell type enhanced, 425.6 nCPM)
- KCNAB2: (cell type enhanced, 239.4 nCPM)
- KCND1: (cell type enhanced, 3.0 nCPM)
- KCNE1: (cell type enhanced, 726.7 nCPM)
- KCNE3: (cell type enhanced, 130.2 nCPM)
- KCNG2: (cell type enhanced, 119.7 nCPM)
- KCNH3: (cell type enhanced, 20.7 nCPM)
- KCNJ15: (group enriched, 2664.8 nCPM)
- KCNJ2: (cell type enhanced, 312.6 nCPM)
- KCNMA1 (potassium calcium-activated channel subfamily M alpha 1): (cell type enhanced, 829.9 nCPM)
- KCTD20: (cell type enhanced, 375.6 nCPM)
- KDM1B: (cell type enhanced, 250.4 nCPM)
- KDM2A: (cell type enhanced, 1465.4 nCPM)
- KDM3B: (cell type enhanced, 533.6 nCPM)
- KDM4B: (cell type enhanced, 748.1 nCPM)
- KDM5A: (cell type enhanced, 483.0 nCPM)
- KDM6A: (cell type enhanced, 1251.5 nCPM)
- KDM6B: (cell type enhanced, 857.5 nCPM)
- KDM7A: (cell type enhanced, 627.1 nCPM)
- KIAA0040: (cell type enhanced, 342.6 nCPM)
- KIAA0232: (cell type enhanced, 929.5 nCPM)
- KIAA0319 (KIAA0319): (cell type enhanced, 149.8 nCPM)
- KIAA0513: (cell type enhanced, 134.2 nCPM)
- KIAA0825: (cell type enhanced, 2010.0 nCPM)
- KIF13A (kinesin family member 13A): (cell type enhanced, 835.2 nCPM)
- KIF1B (kinesin family member 1B): (cell type enhanced, 1943.5 nCPM)
- KIF21B: (cell type enhanced, 86.1 nCPM)
- KIF27: (cell type enhanced, 194.9 nCPM)
- KLF14: (cell type enhanced, 4.3 nCPM)
- KLF2: (cell type enhanced, 1079.9 nCPM)
- KLF7: (cell type enhanced, 979.7 nCPM)
- KLHL15: (cell type enhanced, 164.4 nCPM)
- KLHL18: (cell type enhanced, 159.0 nCPM)
- KLHL2: (cell type enriched, 2386.3 nCPM)
- KLHL6: (cell type enhanced, 63.9 nCPM)
- KLHL8: (cell type enhanced, 282.4 nCPM)
- KMT2C: (cell type enhanced, 1797.6 nCPM)
- KMT2D (lysine methyltransferase 2D): (cell type enhanced, 88.6 nCPM)
- KMT2E: (cell type enhanced, 1496.6 nCPM)
- KPNA1: (cell type enhanced, 418.1 nCPM)
- KPNA4 (karyopherin subunit alpha 4): (cell type enhanced, 432.5 nCPM)
- KPNB1: (cell type enhanced, 523.1 nCPM)
- KRAS: (cell type enhanced, 509.0 nCPM)
- KREMEN1: (cell type enhanced, 501.1 nCPM)
- LACRT: (group enriched, 52.5 nCPM)
- LACTB: (cell type enhanced, 183.9 nCPM)
- LAMP2: (cell type enhanced, 799.9 nCPM)
- LAMTOR3: (cell type enhanced, 183.7 nCPM)
- LAPTM5: (cell type enhanced, 2085.6 nCPM)
- LASP1 (LIM and SH3 protein 1): (cell type enhanced, 420.5 nCPM)
- LASP1NB: (cell type enhanced, 26.2 nCPM)
- LAT2: (cell type enhanced, 352.2 nCPM)
- LATS2: (cell type enhanced, 446.0 nCPM)
- LBR: (group enriched, 852.9 nCPM)
- LCOR: (cell type enhanced, 650.4 nCPM)
- LCP1: (cell type enhanced, 6753.3 nCPM)
- LCP2: (cell type enriched, 3948.6 nCPM)
- LDLR (low density lipoprotein receptor): (cell type enhanced, 538.6 nCPM)
- LHFPL5: (cell type enhanced, 91.5 nCPM)
- LILRA1: (cell type enhanced, 4.3 nCPM)
- LILRA2: (cell type enhanced, 39.9 nCPM)
- LILRA5: (group enriched, 23.4 nCPM)
- LILRA6: (cell type enhanced, 2.0 nCPM)
- LILRB2: (cell type enhanced, 17.4 nCPM)
- LILRB3: (group enriched, 61.2 nCPM)
- LIM2: (cell type enhanced, 1.8 nCPM)
- LIMD2: (cell type enhanced, 6.3 nCPM)
- LIMK2: (cell type enriched, 3235.3 nCPM)
- LIN54: (cell type enhanced, 194.9 nCPM)
- LIN7A: (cell type enhanced, 714.1 nCPM)
- LINC02218: (group enriched, 25.3 nCPM)
- LINGO3 (leucine rich repeat and Ig domain containing 3): (cell type enhanced, 68.6 nCPM)
- LIPN: (group enriched, 253.2 nCPM)
- LITAF: (cell type enriched, 7072.3 nCPM)
- LMNB1: (cell type enhanced, 536.2 nCPM)
- LMTK1: (cell type enhanced, 483.8 nCPM)
- LMTK2: (cell type enhanced, 487.5 nCPM)
- LOXHD1: (cell type enhanced, 199.7 nCPM)
- LPAR2: (cell type enriched, 158.7 nCPM)
- LPCAT1: (cell type enhanced, 93.3 nCPM)
- LPCAT2: (cell type enhanced, 499.4 nCPM)
- LPGAT1: (cell type enhanced, 900.3 nCPM)
- LRFN1: (cell type enhanced, 33.8 nCPM)
- LRG1: (cell type enhanced, 5.9 nCPM)
- LRIF1: (cell type enhanced, 138.2 nCPM)
- LRP10: (cell type enhanced, 677.4 nCPM)
- LRRC25: (cell type enhanced, 170.5 nCPM)
- LRRC4 (leucine rich repeat containing 4): (cell type enhanced, 72.2 nCPM)
- LRRFIP1: (cell type enhanced, 1922.5 nCPM)
- LRRK2: (group enriched, 2171.3 nCPM)
- LSP1 (lymphocyte specific protein 1): (cell type enhanced, 79.2 nCPM)
- LST1: (cell type enhanced, 550.2 nCPM)
- LTA4H: (cell type enhanced, 334.2 nCPM)
- LTB: (cell type enhanced, 3.7 nCPM)
- LY75-CD302: (cell type enhanced, 6.4 nCPM)
- LY96: (group enriched, 598.2 nCPM)
- LYN: (cell type enriched, 6578.7 nCPM)
- LYST (lysosomal trafficking regulator): (cell type enhanced, 1674.5 nCPM)
- MAB21L3: (cell type enhanced, 41.9 nCPM)
- MACIR: (cell type enhanced, 92.7 nCPM)
- MADCAM1: (cell type enhanced, 23.6 nCPM)
- MAEA: (cell type enhanced, 282.7 nCPM)
- MAK: (cell type enhanced, 258.1 nCPM)
- MAML3: (cell type enhanced, 2834.2 nCPM)
- MAN2A2: (cell type enhanced, 212.5 nCPM)
- MAN2B1: (cell type enhanced, 70.2 nCPM)
- MANBA (mannosidase beta): (cell type enhanced, 711.9 nCPM)
- MAP1LC3B: (cell type enhanced, 1133.5 nCPM)
- MAP1LC3B2: (cell type enhanced, 42.4 nCPM)
- MAP2K1: (cell type enhanced, 799.4 nCPM)
- MAP2K3 (mitogen-activated protein kinase kinase 3): (cell type enhanced, 734.1 nCPM)
- MAP2K4: (cell type enhanced, 564.6 nCPM)
- MAP2K6: (cell type enhanced, 214.9 nCPM)
- MAP3K1: (cell type enhanced, 414.6 nCPM)
- MAP3K11: (cell type enhanced, 128.7 nCPM)
- MAP3K2: (cell type enriched, 2588.0 nCPM)
- MAP3K3: (cell type enhanced, 557.6 nCPM)
- MAP3K5: (cell type enhanced, 1381.5 nCPM)
- MAP3K8: (cell type enhanced, 683.0 nCPM)
- MAP4K4: (cell type enhanced, 3043.0 nCPM)
- MAPK1: (cell type enhanced, 1044.8 nCPM)
- MAPK14: (group enriched, 2779.7 nCPM)
- MAPKAPK2: (cell type enhanced, 1055.9 nCPM)
- MAPRE1: (cell type enhanced, 304.3 nCPM)
- MARCHF3: (cell type enhanced, 550.0 nCPM)
- MARCHF7: (cell type enhanced, 586.0 nCPM)
- MARCKS (myristoylated alanine rich protein kinase C substrate): (cell type enhanced, 1059.3 nCPM)
- MARK2: (cell type enhanced, 377.7 nCPM)
- MARS1: (cell type enhanced, 195.7 nCPM)
- MAST3: (cell type enriched, 378.5 nCPM)
- MAU2: (cell type enhanced, 149.6 nCPM)
- MBD6 (methyl-CpG binding domain protein 6): (cell type enhanced, 194.1 nCPM)
- MBNL1: (cell type enhanced, 5223.1 nCPM)
- MBOAT1: (cell type enhanced, 162.3 nCPM)
- MBOAT2: (cell type enhanced, 645.1 nCPM)
- MBOAT7: (cell type enhanced, 67.9 nCPM)
- MBP: (group enriched, 1795.8 nCPM)
- MCEMP1: (cell type enriched, 82.5 nCPM)
- MCL1: (cell type enhanced, 5897.5 nCPM)
- MCMBP: (cell type enhanced, 156.9 nCPM)
- MCOLN1: (cell type enhanced, 74.0 nCPM)
- MCTP1: (cell type enhanced, 5168.8 nCPM)
- MCTP2: (cell type enhanced, 4073.1 nCPM)
- MDM2: (cell type enhanced, 371.8 nCPM)
- MECP2: (cell type enhanced, 604.9 nCPM)
- MED12: (cell type enhanced, 54.6 nCPM)
- MED13L: (cell type enhanced, 3813.7 nCPM)
- MEF2A: (cell type enhanced, 1663.6 nCPM)
- MEF2D: (cell type enhanced, 258.6 nCPM)
- MEFV: (cell type enriched, 286.6 nCPM)
- MEGF9: (cell type enhanced, 2749.6 nCPM)
- MEI1 (meiotic double-stranded break formation protein 1): (cell type enhanced, 45.8 nCPM)
- METRNL: (cell type enhanced, 14.6 nCPM)
- METTL9 (methyltransferase 9, His-X-His N1(pi)-histidine): (cell type enhanced, 46.3 nCPM)
- MFN2: (cell type enhanced, 256.3 nCPM)
- MGAM: (cell type enhanced, 491.1 nCPM)
- MGAM2: (cell type enhanced, 5.7 nCPM)
- MGRN1: (cell type enhanced, 293.2 nCPM)
- MICAL1: (cell type enhanced, 86.3 nCPM)
- MICAL2: (cell type enhanced, 321.3 nCPM)
- MICU1: (cell type enhanced, 623.7 nCPM)
- MID1IP1: (cell type enhanced, 201.2 nCPM)
- MIDN: (cell type enhanced, 749.2 nCPM)
- MIER1: (cell type enhanced, 611.6 nCPM)
- MILR1: (cell type enhanced, 34.0 nCPM)
- MINDY1: (cell type enhanced, 91.6 nCPM)
- MINDY4B: (cell type enhanced, 3.8 nCPM)
- MKNK1: (cell type enhanced, 590.9 nCPM)
- MKNK2: (cell type enhanced, 272.1 nCPM)
- MLKL: (cell type enhanced, 118.8 nCPM)
- MME: (cell type enhanced, 1431.5 nCPM)
- MMP24OS: (cell type enhanced, 110.3 nCPM)
- MMP25: (cell type enriched, 577.0 nCPM)
- MMP27: (cell type enhanced, 2.8 nCPM)
- MMP8 (matrix metallopeptidase 8): (group enriched, 609.2 nCPM)
- MMP9: (group enriched, 1533.7 nCPM)
- MNDA (myeloid cell nuclear differentiation antigen): (cell type enhanced, 4000.3 nCPM)
- MOB1A: (cell type enhanced, 423.0 nCPM)
- MOB3A: (cell type enhanced, 495.9 nCPM)
- MON1B: (cell type enhanced, 29.3 nCPM)
- MOSPD2: (cell type enhanced, 205.8 nCPM)
- MPP1: (cell type enhanced, 297.6 nCPM)
- MPP7: (cell type enhanced, 609.7 nCPM)
- MPPE1: (cell type enhanced, 113.6 nCPM)
- MR1: (cell type enhanced, 79.2 nCPM)
- MRTFA (myocardin related transcription factor A): (cell type enhanced, 694.8 nCPM)
- MS4A6A: (cell type enhanced, 234.8 nCPM)
- MSL1: (cell type enriched, 604.9 nCPM)
- MSL2 (MSL complex subunit 2): (cell type enhanced, 227.2 nCPM)
- MSL3: (cell type enhanced, 359.3 nCPM)
- MSN: (cell type enhanced, 900.6 nCPM)
- MSRB1: (cell type enhanced, 492.7 nCPM)
- MT1B: (cell type enhanced, 8.5 nCPM)
- MTARC1: (cell type enhanced, 11.2 nCPM)
- MTF1: (group enriched, 795.0 nCPM)
- MTHFS: (cell type enhanced, 132.6 nCPM)
- MTMR14: (cell type enhanced, 216.3 nCPM)
- MTMR3: (group enriched, 2562.2 nCPM)
- MTMR6: (cell type enhanced, 342.1 nCPM)
- MTPN (myotrophin): (cell type enhanced, 687.4 nCPM)
- MX2: (cell type enriched, 1075.4 nCPM)
- MXD1: (group enriched, 4650.7 nCPM)
- MXD3: (cell type enhanced, 76.3 nCPM)
- MYADM: (cell type enhanced, 530.5 nCPM)
- MYD88: (cell type enhanced, 255.1 nCPM)
- MYH9: (cell type enhanced, 1873.8 nCPM)
- MYL12A: (cell type enhanced, 1588.9 nCPM)
- MYLIP: (cell type enhanced, 568.6 nCPM)
- MYO1F: (cell type enhanced, 2677.0 nCPM)
- MYO1G: (cell type enhanced, 30.6 nCPM)
- MYO5A: (cell type enhanced, 432.7 nCPM)
- MYO7B: (cell type enhanced, 60.4 nCPM)
- MYO9B: (cell type enhanced, 1066.9 nCPM)
- N4BP1 (NEDD4 binding protein 1): (cell type enriched, 2433.8 nCPM)
- NABP1: (cell type enriched, 2644.4 nCPM)
- NACC2: (cell type enhanced, 120.2 nCPM)
- NADK: (group enriched, 342.4 nCPM)
- NAMPT: (cell type enriched, 41123.4 nCPM)
- NAPA: (cell type enhanced, 180.3 nCPM)
- NATD1: (cell type enhanced, 54.9 nCPM)
- NBEAL2: (cell type enhanced, 242.7 nCPM)
- NBN: (cell type enhanced, 854.9 nCPM)
- NBPF10: (cell type enhanced, 32.0 nCPM)
- NBPF14: (cell type enhanced, 68.6 nCPM)
- NBPF26: (cell type enhanced, 72.7 nCPM)
- NCF1: (group enriched, 234.9 nCPM)
- NCF2: (cell type enriched, 1818.7 nCPM)
- NCF4: (group enriched, 586.3 nCPM)
- NCKAP1L (NCK associated protein 1 like): (cell type enhanced, 227.5 nCPM)
- NCOA1: (cell type enhanced, 2074.9 nCPM)
- NCOA2: (cell type enhanced, 1920.1 nCPM)
- NCOA4: (cell type enhanced, 364.2 nCPM)
- NCSTN: (cell type enhanced, 116.3 nCPM)
- NDEL1: (cell type enhanced, 1302.2 nCPM)
- NDST1: (cell type enhanced, 127.1 nCPM)
- NECAB1: (cell type enhanced, 214.9 nCPM)
- NECAB2: (cell type enhanced, 20.4 nCPM)
- NEDD9: (cell type enriched, 3925.4 nCPM)
- NEIL3: (cell type enhanced, 21.9 nCPM)
- NEK7: (cell type enhanced, 794.2 nCPM)
- NFAM1: (cell type enriched, 560.4 nCPM)
- NFAT5: (cell type enhanced, 1704.9 nCPM)
- NFE2: (cell type enhanced, 300.7 nCPM)
- NFE2L2: (cell type enhanced, 2257.6 nCPM)
- NFIL3: (cell type enhanced, 1247.3 nCPM)
- NFKB1 (nuclear factor kappa B subunit 1): (cell type enhanced, 3104.9 nCPM)
- NFKB2: (cell type enhanced, 258.6 nCPM)
- NFKBIA: (cell type enhanced, 7958.7 nCPM)
- NFKBID: (cell type enhanced, 490.1 nCPM)
- NFKBIE: (cell type enhanced, 52.7 nCPM)
- NFKBIZ: (cell type enriched, 3464.1 nCPM)
- NFYA: (cell type enhanced, 180.9 nCPM)
- NFYC: (cell type enhanced, 364.8 nCPM)
- NHLH1 (nescient helix-loop-helix 1): (cell type enhanced, 9.5 nCPM)
- NHSL2: (cell type enhanced, 255.3 nCPM)
- NIBAN1: (cell type enriched, 4383.2 nCPM)
- NIN (ninein): (cell type enhanced, 1499.1 nCPM)
- NINJ1: (cell type enhanced, 335.3 nCPM)
- NINJ2: (cell type enhanced, 101.8 nCPM)
- NIPBL: (cell type enhanced, 1263.5 nCPM)
- NLGN3: (cell type enhanced, 22.8 nCPM)
- NLRC4: (group enriched, 348.1 nCPM)
- NLRC5: (cell type enhanced, 275.6 nCPM)
- NLRP1 (NLR family pyrin domain containing 1): (cell type enhanced, 410.6 nCPM)
- NLRP12: (group enriched, 292.0 nCPM)
- NLRP3: (cell type enhanced, 173.2 nCPM)
- NLRP6: (group enriched, 56.2 nCPM)
- NMI: (cell type enhanced, 259.8 nCPM)
- NOD2: (cell type enhanced, 58.2 nCPM)
- NOP10: (cell type enhanced, 683.8 nCPM)
- NOTCH1: (cell type enhanced, 213.5 nCPM)
- NOTCH2: (cell type enhanced, 726.4 nCPM)
- NPL: (cell type enhanced, 599.3 nCPM)
- NPTN: (cell type enhanced, 438.4 nCPM)
- NQO2: (cell type enhanced, 279.1 nCPM)
- NR3C1: (cell type enhanced, 1012.2 nCPM)
- NR4A3: (cell type enhanced, 549.6 nCPM)
- NRBF2: (cell type enhanced, 544.3 nCPM)
- NRDC: (cell type enhanced, 1166.3 nCPM)
- NSMAF: (cell type enhanced, 290.4 nCPM)
- NSUN7 (NOP2/Sun RNA methyltransferase family member 7): (cell type enhanced, 275.2 nCPM)
- NT5C2: (cell type enhanced, 1492.0 nCPM)
- NTNG2: (cell type enhanced, 110.4 nCPM)
- NTSR1: (cell type enhanced, 33.0 nCPM)
- NUDT5: (cell type enhanced, 491.5 nCPM)
- NUMB: (cell type enriched, 2516.4 nCPM)
- NUP153: (cell type enhanced, 378.9 nCPM)
- NUP214: (cell type enhanced, 448.9 nCPM)
- NUP58: (cell type enhanced, 626.4 nCPM)
- NUP98: (cell type enriched, 1824.6 nCPM)
- OASL: (cell type enhanced, 36.1 nCPM)
- OAZ1: (cell type enhanced, 1103.7 nCPM)
- OAZ2: (cell type enhanced, 289.9 nCPM)
- OGA: (cell type enhanced, 658.1 nCPM)
- OGDH: (cell type enhanced, 393.5 nCPM)
- OGFRL1: (cell type enhanced, 316.0 nCPM)
- OLAH: (cell type enhanced, 635.1 nCPM)
- OLR1: (group enriched, 172.8 nCPM)
- OOSP3: (cell type enhanced, 10.0 nCPM)
- OPA3: (cell type enhanced, 210.7 nCPM)
- OPRL1: (cell type enhanced, 2.6 nCPM)
- OR2B11: (group enriched, 3.9 nCPM)
- OR56A1: (cell type enhanced, 1.3 nCPM)
- ORAI2: (cell type enhanced, 290.1 nCPM)
- ORC2: (cell type enhanced, 250.5 nCPM)
- OSBPL11: (cell type enhanced, 242.4 nCPM)
- OSBPL2: (cell type enhanced, 257.4 nCPM)
- OSBPL8: (cell type enhanced, 2290.1 nCPM)
- OSBPL9: (cell type enhanced, 1277.0 nCPM)
- OSCAR: (cell type enhanced, 19.8 nCPM)
- OSM: (cell type enriched, 519.0 nCPM)
- OSTF1: (cell type enhanced, 713.7 nCPM)
- OSTM1: (cell type enhanced, 191.5 nCPM)
- OTOP1: (cell type enhanced, 4.0 nCPM)
- OTUD5: (cell type enhanced, 214.7 nCPM)
- OTULINL: (cell type enhanced, 127.6 nCPM)
- OTX1: (cell type enhanced, 8.5 nCPM)
- OXER1: (cell type enhanced, 5.1 nCPM)
- OXSR1: (cell type enhanced, 1659.8 nCPM)
- P2RX1: (cell type enhanced, 195.8 nCPM)
- P2RY13 (purinergic receptor P2Y13): (cell type enhanced, 414.2 nCPM)
- P2RY8 (P2Y receptor family member 8): (cell type enhanced, 322.2 nCPM)
- PABPC1L: (cell type enhanced, 89.0 nCPM)
- PACS1: (cell type enhanced, 875.4 nCPM)
- PACSIN2: (cell type enhanced, 1361.0 nCPM)
- PADI2: (cell type enhanced, 218.9 nCPM)
- PADI4 (peptidyl arginine deiminase 4): (group enriched, 161.5 nCPM)
- PAFAH1B1: (cell type enhanced, 947.9 nCPM)
- PAG1: (cell type enhanced, 2606.1 nCPM)
- PAK1: (cell type enhanced, 806.4 nCPM)
- PAK2: (cell type enhanced, 826.4 nCPM)
- PAN3: (cell type enhanced, 1436.6 nCPM)
- PANX2: (cell type enhanced, 32.4 nCPM)
- PARP4: (cell type enhanced, 656.7 nCPM)
- PARP8: (cell type enhanced, 1886.6 nCPM)
- PARP9: (cell type enhanced, 165.1 nCPM)
- PARVG: (cell type enhanced, 85.9 nCPM)
- PATL1: (cell type enhanced, 192.7 nCPM)
- PATL2: (cell type enhanced, 21.5 nCPM)
- PCF11 (PCF11 cleavage and polyadenylation factor subunit): (cell type enhanced, 308.1 nCPM)
- PCMTD1: (cell type enhanced, 603.0 nCPM)
- PCNX1: (cell type enriched, 4039.5 nCPM)
- PCSK9: (cell type enhanced, 8.9 nCPM)
- PCTP: (cell type enhanced, 74.4 nCPM)
- PCYT1A: (cell type enhanced, 196.6 nCPM)
- PDE1B: (cell type enhanced, 32.4 nCPM)
- PDE2A: (cell type enhanced, 114.1 nCPM)
- PDE3B: (cell type enhanced, 1416.8 nCPM)
- PDE4B: (cell type enhanced, 3699.4 nCPM)
- PDK3: (cell type enhanced, 200.7 nCPM)
- PDLIM7: (cell type enhanced, 246.2 nCPM)
- PDZD8: (cell type enhanced, 671.0 nCPM)
- PEAK3: (cell type enhanced, 50.1 nCPM)
- PECAM1: (cell type enhanced, 524.5 nCPM)
- PECR: (cell type enhanced, 97.3 nCPM)
- PELI1: (cell type enhanced, 4332.1 nCPM)
- PELI2: (cell type enhanced, 1062.9 nCPM)
- PFKFB2: (cell type enhanced, 308.7 nCPM)
- PFKFB3: (cell type enriched, 3062.7 nCPM)
- PFKFB4: (cell type enhanced, 248.6 nCPM)
- PGD: (cell type enhanced, 902.3 nCPM)
- PGGHG: (cell type enhanced, 105.4 nCPM)
- PGK1: (cell type enhanced, 780.1 nCPM)
- PGLYRP1: (group enriched, 428.8 nCPM)
- PGS1: (cell type enriched, 869.2 nCPM)
- PHACTR1: (cell type enhanced, 1133.6 nCPM)
- PHC2: (cell type enhanced, 897.2 nCPM)
- PHF12: (cell type enhanced, 343.8 nCPM)
- PHF20: (cell type enhanced, 1233.7 nCPM)
- PHF20L1: (cell type enhanced, 1312.8 nCPM)
- PHF21A: (cell type enriched, 3250.4 nCPM)
- PHKA2: (cell type enhanced, 118.9 nCPM)
- PHLPP1: (cell type enhanced, 891.4 nCPM)
- PHTF1: (cell type enhanced, 485.0 nCPM)
- PIAS1: (cell type enhanced, 1663.1 nCPM)
- PICALM: (cell type enhanced, 4206.8 nCPM)
- PIGB: (cell type enhanced, 112.0 nCPM)
- PIK3AP1: (cell type enhanced, 962.8 nCPM)
- PIK3CA: (cell type enhanced, 384.7 nCPM)
- PIK3CB: (cell type enhanced, 499.6 nCPM)
- PIK3CD: (cell type enhanced, 828.0 nCPM)
- PIK3CG: (cell type enhanced, 326.7 nCPM)
- PIK3IP1: (cell type enhanced, 118.2 nCPM)
- PIK3R5: (cell type enhanced, 2074.7 nCPM)
- PIK3R6 (phosphoinositide-3-kinase regulatory subunit 6): (cell type enhanced, 40.7 nCPM)
- PILRA: (cell type enriched, 1383.0 nCPM)
- PIP4P2: (cell type enhanced, 413.3 nCPM)
- PITPNA: (cell type enhanced, 766.4 nCPM)
- PIWIL4: (cell type enhanced, 61.1 nCPM)
- PJA2: (cell type enhanced, 726.3 nCPM)
- PKN2: (cell type enhanced, 827.6 nCPM)
- PKNOX1: (cell type enhanced, 191.5 nCPM)
- PLAUR: (cell type enhanced, 7137.8 nCPM)
- PLB1: (group enriched, 337.0 nCPM)
- PLBD1: (cell type enhanced, 610.2 nCPM)
- PLCB2: (cell type enhanced, 84.4 nCPM)
- PLCL1: (cell type enhanced, 856.8 nCPM)
- PLEK: (group enriched, 5200.3 nCPM)
- PLEKHF2: (cell type enhanced, 157.0 nCPM)
- PLEKHG2: (cell type enhanced, 128.5 nCPM)
- PLEKHM2: (cell type enhanced, 233.7 nCPM)
- PLEKHM3: (cell type enhanced, 243.4 nCPM)
- PLEKHO2: (cell type enhanced, 1.6 nCPM)
- PLIN5: (cell type enhanced, 156.4 nCPM)
- PLK3 (polo like kinase 3): (cell type enhanced, 325.3 nCPM)
- PLPPR2: (cell type enhanced, 85.7 nCPM)
- PLSCR1: (cell type enhanced, 830.3 nCPM)
- PLXDC2: (cell type enhanced, 2495.4 nCPM)
- PLXNC1: (cell type enriched, 3897.8 nCPM)
- PNPLA1 (patatin like domain 1, omega-hydroxyceramide transacylase): (group enriched, 89.1 nCPM)
- PNPLA8: (cell type enhanced, 1502.7 nCPM)
- PNRC1: (cell type enhanced, 2907.7 nCPM)
- POR (cytochrome p450 oxidoreductase): (cell type enhanced, 512.6 nCPM)
- POU2F2: (cell type enhanced, 165.8 nCPM)
- PPCDC: (cell type enhanced, 478.7 nCPM)
- PPIF: (cell type enhanced, 206.5 nCPM)
- PPM1A: (cell type enhanced, 413.6 nCPM)
- PPM1F: (cell type enhanced, 220.8 nCPM)
- PPM1M: (cell type enhanced, 57.2 nCPM)
- PPM1N: (cell type enhanced, 52.6 nCPM)
- PPP1CB: (cell type enhanced, 973.8 nCPM)
- PPP1R12A: (cell type enhanced, 2038.0 nCPM)
- PPP1R15A: (cell type enhanced, 1636.9 nCPM)
- PPP1R15B: (cell type enhanced, 420.6 nCPM)
- PPP1R21: (cell type enhanced, 301.2 nCPM)
- PPP1R3D: (cell type enhanced, 102.9 nCPM)
- PPP1R9B: (cell type enhanced, 40.4 nCPM)
- PPP2R2A: (cell type enhanced, 737.6 nCPM)
- PPP2R3C: (cell type enhanced, 387.8 nCPM)
- PPP2R5A (protein phosphatase 2 regulatory subunit B'alpha): (cell type enhanced, 500.6 nCPM)
- PPP2R5C: (cell type enhanced, 604.4 nCPM)
- PPP3CA: (cell type enhanced, 2460.1 nCPM)
- PPP4R1: (cell type enhanced, 524.4 nCPM)
- PPP4R2: (cell type enhanced, 1114.2 nCPM)
- PPT1: (cell type enhanced, 312.9 nCPM)
- PRAM1 (PML-RARA regulated adaptor molecule 1): (cell type enhanced, 167.8 nCPM)
- PRCP (prolylcarboxypeptidase): (cell type enhanced, 328.4 nCPM)
- PRDM10: (cell type enhanced, 105.7 nCPM)
- PRDM2: (cell type enhanced, 521.6 nCPM)
- PRDM5: (cell type enhanced, 182.0 nCPM)
- PREX1: (cell type enriched, 2623.3 nCPM)
- PRH1: (cell type enhanced, 598.1 nCPM)
- PRKAR1A: (cell type enhanced, 469.9 nCPM)
- PRKCB: (cell type enhanced, 4257.1 nCPM)
- PRKCD: (cell type enhanced, 357.2 nCPM)
- PRKD2: (cell type enhanced, 196.7 nCPM)
- PRKDC: (cell type enhanced, 1216.2 nCPM)
- PRMT2IP (PRMT2 interacting protein): (cell type enhanced, 118.7 nCPM)
- PROK2: (cell type enriched, 1546.6 nCPM)
- PRR13: (cell type enhanced, 49.7 nCPM)
- PSD4: (cell type enhanced, 83.3 nCPM)
- PSEN1: (cell type enhanced, 2031.4 nCPM)
- PSMA1: (cell type enhanced, 181.3 nCPM)
- PSTPIP1: (cell type enhanced, 130.1 nCPM)
- PSTPIP2: (cell type enhanced, 1122.8 nCPM)
- PTAFR: (cell type enhanced, 466.0 nCPM)
- PTBP3: (cell type enhanced, 996.2 nCPM)
- PTGER2: (cell type enhanced, 29.3 nCPM)
- PTGER4: (cell type enhanced, 104.6 nCPM)
